teratocarcinoma
Danio rerio, Alliance of Genome Resources disease annotations

A mixed germ cell tumor that is a mixture of teratoma with embryonal carcinoma, or with choriocarcinoma, or with both.

Identifier: DOID:3305
Synonyms: mixed embryonal carcinoma and teratoma; teratocarcinomas
Parent terms: is a mixed cell type cancer; is a germ cell and embryonal cancer; is a mixed germ cell cancer
Evidence codes: IEA electronic annotation

Associated genes (1):
- dnd1 (DND microRNA-mediated repression inhibitor 1): implicated via orthology, IEA based on Dnd1 (Rno)
